PEX12
Homo sapiens, Harmonizome dataset Pathway Commons Protein-Protein Interactions

peroxisomal biogenesis factor 12. This gene belongs to the peroxin-12 family. Peroxins (PEXs) are proteins that are essential for the assembly of functional peroxisomes. The peroxisome biogenesis disorders (PBDs) are a group of genetically heterogeneous autosomal recessive, lethal diseases characterized by multiple defects in peroxisome function. The peroxisomal biogenesis disorders are a heterogeneous group with at least 14 complementation groups and with more than 1 phenotype being observed in cases falling into particular complementation groups. Although the clinical features of PBD patients vary, cells from all PBD patients exhibit a defect in the import of one or more classes of peroxisomal matrix proteins into the organelle. Defects in this gene are a cause of Zellweger syndrome (ZWS). [provided by RefSeq, Oct 2008] (NCBI Entrez Gene Database, 5193)

Link: http://www.ncbi.nlm.nih.gov/gene/5193
Set type: interacting protein
Association: protein-protein associations from low-throughput or high-throughput protein-protein interaction data
Measurement: association by data aggregation

Genes (22):
- ACOT8 (acyl-CoA thioesterase 8)
- CRAT (carnitine O-acetyltransferase)
- PEX5 (peroxisomal biogenesis factor 5)
- AGPS (alkylglycerone phosphate synthase)
- ACOX1 (acyl-CoA oxidase 1)
- PEX19 (peroxisomal biogenesis factor 19)
- HNF4A (hepatocyte nuclear factor 4 alpha)
- PEX2 (peroxisomal biogenesis factor 2)
- ECH1 (enoyl-CoA hydratase 1)
- PEX14 (peroxisomal biogenesis factor 14)
- PECR (peroxisomal trans-2-enoyl-CoA reductase)
- PEX13 (peroxisomal biogenesis factor 13)
- HSDL2 (hydroxysteroid dehydrogenase like 2)
- LONP2 (lon peptidase 2, peroxisomal)
- DHRS4 (dehydrogenase/reductase 4)
- PEX10 (peroxisomal biogenesis factor 10)
- EHHADH (enoyl-CoA hydratase and 3-hydroxyacyl CoA dehydrogenase)
- GNPAT (glyceronephosphate O-acyltransferase)
- HSD17B4 (hydroxysteroid 17-beta dehydrogenase 4)
- ECI2 (enoyl-CoA delta isomerase 2)
- GSTK1 (glutathione S-transferase kappa 1)
- TYSND1 (trypsin like peroxisomal matrix peptidase 1)
